# telomeric D-loop disassembly

Organism: Homo sapiens
Source: Harmonizome dataset GO Biological Process Annotations 2023
Set type: biological process
Association: gene-biological process associations from curated gene annotations
Measurement: association by literature curation

Genes (8):
- RECQL4 (RecQ like helicase 4)
- TERF2 (telomeric repeat binding factor 2)
- POT1 (protection of telomeres 1)
- BLM (BLM RecQ like helicase)
- SLX1A (structure-specific endonuclease subunit SLX1A)
- TERF1 (telomeric repeat binding factor 1)
- WRN (WRN RecQ like helicase)
- SLX4 (SLX4 structure-specific endonuclease subunit)

Link: http://amigo.geneontology.org/amigo/term/GO_0061820
